Organism: Bos taurus
Source: Gene Ontology annotations
Aspect: cellular component
Evidence codes: IEA electronic annotation

Genes annotated directly: located in, IEA (6):
EPS8, EPS8L2, IDO1, PTPRQ, TRPA1, USH2A

Further genes annotated to more specific terms (48):
NHERF1 BBS2 TMC1 PKHD1L1 RAC1 STRC MORN4 MYO7A USH1C CIB2 DCDC2 TWF2 RHOC DIAPH3 RSPH9 WHRN RDX TSPEAR ELMOD3 GRXCR1 FCHSD2 PJVK CLRN1 TMC2 F6QSX2
ESPN PCDH15 OSBPL2 MPP1 MYO3B ESPNL RIPOR2 MKKS PDZD7 IFT20 LOXHD1 MYO1C STX4 MYO3A CLIC5 HOMER2 ATP8B1 TPRN ADGRV1 CDC14A FSCN2 PLS1 PAFAH1B1

GO term: stereocilium bundle
A bundle of cross-linked stereocilia, arranged around a kinocilium on the apical surface of a sensory hair cell (e.g. a neuromast, auditory or vestibular hair cell). Stereocilium bundles act as mechanosensory organelles by responding to fluid motion or fluid pressure changes.
Identifier: GO:0032421
Synonyms: stereocilia bundle
Parent terms: is a cluster of actin-based cell projections
Child terms with annotated genes: stereocilia coupling link (6); stereocilium (45); kinocilium (9)
